Relations of Homo sapiens KLF10 in MSigDB transcription factor motif sets, through Pathway Commons

KLF10 has its expression controlled by AHR; E2F1; EBF2; EGR1; EGR2; EGR3; GTF3A; MAX; MAZ; MEIS1; MYC; MYCN; MYOD1; NR3C1; PAX4; REPIN1; SP1; TCF3; TFAP2A; TFAP2C; ZEB1.